Gene set: negative regulation of protein binding (GO:0032091)
Species: Danio rerio
Database: FishEnrichr library GO Biological Process GeneRIF Predicted zscore
Set type: genes predicted for the term from their co-expression with genes already linked to it

Genes (35):
- arhgef3 (Rho guanine nucleotide exchange factor 3)
- cdc42 (cell division cycle 42)
- cdk5r1b (cyclin dependent kinase 5, regulatory subunit 1b (p35))
- celf2 (cugbp, Elav-like family member 2)
- cldnk (claudin k)
- cnbpb (CCHC-type zinc finger, nucleic acid binding protein b)
- col1a2 (collagen, type I, alpha 2)
- egr1 (early growth response 1)
- elocb (elongin C paralog b)
- fat3a (FAT atypical cadherin 3a)
- fosab (Fos proto-oncogene, AP-1 transcription factor subunit b)
- hsp70.3 (heat shock cognate 70-kd protein, tandem duplicate 3)
- hsp90aa1.2 (heat shock protein 90 alpha family class A member 1, tandem duplicate 2)
- htt (huntingtin)
- lhx9 (LIM homeobox 9)
- maptb (microtubule-associated protein tau b)
- mef2cb (myocyte enhancer factor 2cb)
- msi2b (musashi RNA-binding protein 2b)
- mtbl (metallothionein-B-like)
- mycbp2 (MYC binding protein 2)
- nrp2b (neuropilin 2b)
- nrxn2a (neurexin 2a)
- olig2 (oligodendrocyte lineage transcription factor 2)
- pou4f2 (POU class 4 homeobox 2)
- ppp1r14aa (protein phosphatase 1, regulatory (inhibitor) subunit 14Aa)
- ptmaa (prothymosin alpha a)
- qki2 (QKI, KH domain containing, RNA binding 2)
- rtn4r (reticulon 4 receptor)
- slit1a (slit homolog 1a (Drosophila))
- smad9 (SMAD family member 9)
- srgap2 (SLIT-ROBO Rho GTPase activating protein 2)
- tcf7l2 (transcription factor 7 like 2)
- tgfbi (transforming growth factor, beta-induced)
- tmsb4x (thymosin beta 4 X-linked)
- vim (vimentin)
